Pituitary hypofunction
Homo sapiens, Enrichr library PheWeb 2019

Set type: genes mapped to variants associated with a trait
Resource: http://pheweb.sph.umich.edu/

Genes (14):
EFHD1, NOL10, RASGEF1C, TMEM108, CREM, INSIG2, PHF2, FRMD3, B3GALT1, RTP4, MLYCD, SLC16A14, RP11-1055B8.7, CTNNB1
